Organism: Xenopus tropicalis
Source: Gene Ontology annotations
Aspect: molecular function
Evidence codes: IBA biological aspect of ancestor; IEA electronic annotation

Genes annotated directly (1):
- pomk: enables, IEA; IBA

Further genes annotated to more specific terms (21):
fggy, galk1, galk2, gck, gne, hk1, hk3, hkdc1, hkdc1l, khk, LOC100492955, LOC100493823, nagk, pfkfb1, pfkfb2, pfkfb3, pfkfb4, pfkm, pfkp, rbks, xylb

GO term: carbohydrate kinase activity
Catalysis of the transfer of a phosphate group, usually from ATP, to a carbohydrate substrate molecule.
Identifier: GO:0019200
Parent terms: is a kinase activity
Child terms with annotated genes: galactokinase activity (2); hexokinase activity (7); ketohexokinase activity (1); ribokinase activity (1); D-xylulokinase activity (1); phosphofructokinase activity (6); N-acylmannosamine kinase activity (1); D-ribulokinase activity (1); N-acetylgalactosamine kinase activity (1); N-acetylglucosamine kinase activity (1)
